# GO0000387 spliceosomal snrnp assembly

Organism: Homo sapiens
Source: miEAA, miRWalk GO mature

microRNAs (60):
- hsa-miR-196a-5p
- hsa-miR-421
- hsa-miR-183-5p
- hsa-miR-222-3p
- hsa-miR-98-5p
- hsa-miR-139-5p
- hsa-miR-193b-3p
- hsa-miR-324-5p
- hsa-let-7f-5p
- hsa-miR-124-3p
- hsa-miR-296-3p
- hsa-miR-346
- hsa-miR-16-5p
- hsa-miR-215-5p
- hsa-miR-10a-3p
- hsa-let-7c-5p
- hsa-miR-125b-5p
- hsa-miR-500a-5p
- hsa-miR-185-5p
- hsa-miR-615-3p
- hsa-miR-331-3p
- hsa-miR-155-5p
- hsa-miR-192-5p
- hsa-miR-148b-3p
- hsa-miR-19b-3p
- hsa-miR-25-3p
- hsa-miR-30a-5p
- hsa-miR-320a-3p
- hsa-miR-363-3p
- hsa-miR-92a-3p
- hsa-let-7a-5p
- hsa-miR-200c-3p
- hsa-miR-92b-3p
- hsa-miR-149-5p
- hsa-miR-30b-5p
- hsa-let-7e-5p
- hsa-miR-1225-5p
- hsa-miR-877-3p
- hsa-miR-484
- hsa-let-7b-5p
- hsa-miR-28-5p
- hsa-miR-769-3p
- hsa-miR-96-5p
- hsa-miR-330-3p
- hsa-miR-24-3p
- hsa-miR-186-5p
- hsa-miR-200a-3p
- hsa-miR-93-3p
- hsa-miR-27a-3p
- hsa-miR-23b-3p
- hsa-miR-10a-5p
- hsa-miR-26b-5p
- hsa-miR-342-3p
- hsa-miR-301a-3p
- hsa-miR-34a-5p
- hsa-miR-19a-3p
- hsa-miR-32-5p
- hsa-miR-1303
- hsa-miR-193a-3p
- hsa-miR-10b-5p
